# CTCF TCELLACUTELYMPHOBLASTICLEUKEMIA HG19

Organism: Homo sapiens
Source: ChEA3, ENCODE ChIP-seq library
Content: genes bound by the factor in one ENCODE ChIP-seq experiment

Putative targets (1830):
A2ML1, AAAS, AANAT, AASDH, ABCA3, ABCA6, ABCA7, ABCB7, ABCB9, ABCC10, ABCC2, ABCD1, ABCD2, ABCF2, ABI2, ABLIM2, ABLIM3, ABR, ABRAXAS1, ACADS, ACAT1, ACBD7, ACO1, ACOT13, ACSL1,
ACTG1, ACTL8, ACTR10, ACTR1B, ACTR6, ACYP1, ADAM17, ADAM19, ADAM22, ADAMTS6, ADAT2, ADGRA2, ADGRF3, ADGRG3, ADIPOR2, ADSL, AFMID, AGAP2-AS1, AGFG2, AGO3, AGPS, AHSA1, AIFM1, AKAP17A, AKAP5,
AKIRIN1, AKR1B1, AKT2, ALAS1, ALCAM, ALDH16A1, ALDH5A1, ALG10, ALG13, ALKBH4, ALKBH5, ALOXE3, ALPK1, ALS2, AMACR, AMD1, ANAPC4, ANG, ANKFY1, ANKRD11, ANKRD20A11P, ANKRD31, ANKRD33B, ANP32B, ANTXR2,
ANXA1, AP3M1, AP3M2, AP4E1, AP5M1, APBA3, APCDD1, APEX2, API5, APOBEC3F, APOBR, APOL4, APOOL, AQP6, AQR, ARAP2, ARF4, ARFGEF2, ARHGAP4, ARID5B, ARL1, ARL2, ARL2-SNX15, ARL3, ARL6IP4,
ARMC2, ARMC7, ARMCX5-GPRASP2, ARPC5, ASB8, ASH2L, ASMT, ATAD2, ATAD2B, ATF4, ATG4C, ATG7, ATOH8, ATP1A1, ATP2A2, ATP5F1A, ATP5IF1, ATP5MC1, ATP5PB, ATP5PD, ATP9B, ATPAF1, ATXN7L1, AUTS2, AVL9,
AXIN1, AZI2, B3GLCT, B4GALNT1, B4GALT3, B4GALT7, B9D1, B9D2, BACE2, BACH2, BAG1, BAG3, BAGE, BAGE2, BAGE3, BAGE4, BAGE5, BAHD1, BANP, BATF2, BBC3, BBS12, BBX, BCAT2, BCCIP,
BCHE, BCL2L11, BCL9, BCOR, BCORP1, BCS1L, BECN1, BEND3, BICD1, BICDL3P, BICRA, BIN1, BIRC3, BIRC6, BLM, BMS1, BNC2, BOLA3, BRF2, BRIX1, BRMS1L, BSG, BTAF1, BTBD1, BTBD10,
BTBD18, BTN2A1, BTN3A2, BUD13, C1GALT1C1, C1QL4, C1S, C2CD4B, C2CD5, CAB39L, CACNG7, CAGE1, CALCRL, CALHM2, CAMKMT, CAPN1, CAPZA1, CASC15, CASC16, CATSPER1, CATSPERD, CBLL1, CBLN3, CBR4, CBX8,
CBY1, CC2D1A, CC2D1B, CCAR1, CCBE1, CCDC102B, CCDC138, CCDC14, CCDC22, CCDC28A, CCDC59, CCDC61, CCDC7, CCDC77, CCDC83, CCIN, CCNB2, CCNG1, CCNJL, CCNT1, CCR1, CCT8, CCZ1, CD300A, CD47,
CD48, CD69, CD7, CD79B, CD96, CDC123, CDC25B, CDC27, CDC37L1, CDK12, CDK16, CDK19, CDK2AP1, CDK5RAP1, CDK9, CDKN2D, CDKN3, CDNF, CDR2L, CEACAM16, CECR3, CENPBD1P, CENPP, CENPU, CEP104,
CEP126, CEP135, CEP350, CERCAM, CERS5, CES2, CGB1, CGB2, CGGBP1, CGRRF1, CHAC2, CHD9, CHMP5, CHMP6, CHORDC1, CHRNA2, CIAO2B, CIB2, CIB3, CIDECP1, CILK1, CIP2A, CIPC, CIRSR, CLCN7,
CLEC2B, CLEC4A, CLLU1, CLPTM1, CLTC, CLU, CLUHP3, CMAHP, CMC1, CMTM4, CNBP, CNOT10, CNOT2, CNOT7, COA5, COA8, COG2, COG8, COL5A2, COMMD1, COMMD6, COMTD1, COPE, COPS4, COPS9,
COQ4, CORO1B, COX17, COX7B, CPD, CPEB2, CPSF2, CRACR2A, CREB3L4, CREBBP, CREBL2, CREM, CRTC3, CSAD, CSDE1, CSN3, CSNK1G2, CSNK2A1, CT45A1, CTBS, CTDSP1, CTLA4, CTPS1, CTU2, CUL3,
CWC22, CWC25, CWF19L1, CWF19L2, CXCL2, CXCR1, CYBB, CYP2C8, DBF4, DBI, DBNDD1, DCAF6, DCAKD, DCLRE1B, DCUN1D5, DDX18, DDX20, DDX39B, DDX51, DDX52, DDX55, DDX60L, DECR1, DEF6, DEF8,
DEFB123, DEPDC1, DERA, DERL2, DFFB, DGKA, DHDDS, DHFR, DHRS4L1, DHTKD1, DHX34, DHX38, DHX58, DIMT1, DIS3, DLG1, DLG4, DLGAP3, DMAC2, DNAAF1, DNAAF11, DNAH11, DNAJB14, DNAJC10, DNAJC11,
DNAJC13, DNAJC19, DNAJC25, DNAJC25-GNG10, DNAJC28, DNAJC30, DNASE2, DNMBP, DNMT3A, DNTTIP1, DOCK2, DOHH, DPCD, DPEP3, DPM3, DPP8, DRC8, DSTYK, DTD1, DUSP10, DUSP12, DUSP22, DUSP9, DYNC2H1, DYNLRB1,
DYNLT2B, E2F3, EARS2, ECE2, ECHDC2, EDN1, EEA1, EEFSEC, EEPD1, EHD1, EHD2, EI24, EID1, EIF1AY, EIF2B1, EIF2B4, EIF2D, EIF3E, EIF3G, EIF3M, EIF4A2, EIF4E2, EIF5A, EIF6, ELOA,
EMC3, EMC4, EML1, ENDOG, ENHO, ENKUR, ENO1, ENO2, ENPP4, ENTPD4, ENTR1, EP300, EP400, EPS15, ERAL1, ERCC6, ERCC8, ERGIC3, ERI1, ERICH6, ERMN, ERO1A, ERV3-1, ERVK13-1, ESCO1,
ESF1, ESPL1, ESYT2, ETF1, ETFDH, ETV3, EVA1B, EXD2, EXOC5, EXOC6B, EXOSC1, EXOSC9, EXTL3, EZR, F2R, F3, F5, FABP7, FADD, FADS2, FAF2, FAHD1, FAM120AOS, FAM124A, FAM162A,
FAM171B, FAM174A, FAM53B, FAM66B, FAM66C, FAM66D, FAM86C1P, FAM86EP, FANCE, FASN, FASTKD2, FASTKD3, FBH1, FBXL19-AS1, FBXL7, FBXO15, FBXO21, FBXO22, FBXO31, FBXO45, FBXO46, FBXO6, FBXW9, FCSK, FDPS,
FDX2, FGFBP2, FGGY, FH, FHIP1B, FHIP2A, FHIP2B, FHOD1, FIGNL1, FITM2, FKBPL, FLACC1, FLRT3, FLYWCH2, FMNL1, FNTB, FOXA3, FOXO1, FOXO3, FRG1, FRMD8, FTSJ1, FTSJ3, FUS, FUT4,
FUZ, FXR2, FXYD2, FYRD1, FZD3, FZD6, G6PC3, GADL1, GALNT14, GALNT6, GAS2L1, GAS5, GATA3, GCM1, GEM, GEMIN7, GGCT, GIGYF2, GINS1, GINS4, GIPR, GJC3, GLB1L, GLT8D1, GMCL1,
GMDS, GMFB, GNAS, GNAS-AS1, GNB1L, GNGT2, GNPNAT1, GOLGA5, GOLGB1, GOLPH3, GOLPH3L, GON4L, GOPC, GORASP1, GPATCH8, GPC3, GPKOW, GPN2, GPR107, GPR171, GPR63, GPSM1, GPSM2, GRAMD1C, GRHL3,
GRIK4, GRIN2C, GTF2F1, GTF2H2C, GTF2H2C_2, GTF2H3, GTF3C3, GTF3C6, GTPBP10, GTSE1, GUCY1B1, GUCY1B2, GUSBP1, GUSBP4, GUSBP5, GXYLT2, GZMK, H1-5, H1-7, H2AC15, H2AC17, H2AZ2, H2BC15, H4C16, H4C2,
H4C5, HADH, HAGH, HAUS1, HAUS2, HAUS5, HAUS6, HBP1, HDAC2, HDAC8, HDGFL1, HDLBP, HELB, HELQ, HEMK2, HERC3, HES6, HEXIM2, HIBCH, HINT3, HIVEP3, HLA-E, HLCS, HMG20A, HMGN5,
HMOX2, HNRNPA1L2, HNRNPF, HNRNPU, HNRNPUL1, HOMER1, HOOK2, HOXA13, HPS3, HPS6, HSD17B6, HSF2, HSP90B1, HSPH1, HTR1E, HTT-AS, IDE, IDH3G, IER5L, IFIT1B, IFIT3, IFITM2, IFNG, IFT38, IFT46,
IGF1, IK, IL17D, IL21R, IL22, IL26, IL4I1, IL6R, ILKAP, INO80D, INO80E, INTS3, INTS4, INTS5, INTS6, IP6K2, IQCB1, IQUB, IRF2BP1, IRF9, ISOC1, IST1, ITGA2B, ITGA5, ITGAL,
ITGB1BP1, ITPKC, IVNS1ABP, JADE2, JAGN1, JAK1, JAM3, JAML, JDP2, JPX, JUNB, KAT5, KAT6B, KATNAL1, KBTBD6, KBTBD7, KCNF1, KCNK16, KCTD10, KCTD12, KCTD16, KCTD5, KHDRBS1, KHNYN, KIAA0232,
KIAA0319L, KIAA0513, KIF20B, KIF3C, KIF4A, KLF10, KLF7, KLHDC1, KLHDC10, KLHL28, KLHL3, KLHL32, KLHL9, KMT2A, KNL1, KRABD4, KRCC1, KRTAP10-10, KYAT1, LAMB4, LAMTOR5, LAPTM5, LARS2, LATS1, LCN10,
LCN8, LDAF1, LEKR1, LEMD2, LEPROTL1, LETMD1, LHFPL5, LHPP, LIAS, LILRP2, LIN54, LINC00113, LINC00207, LINC00240, LINC00308, LINC00309, LINC00339, LINC00473, LINC01530, LIPK, LITAF, LIX1, LMAN1, LMBR1, LRFN3,
LRPPRC, LRR1, LRRC34, LRRC36, LRRC57, LRRC71, LRRC8A, LRRC8C, LRRFIP2, LRRTM3, LSG1, LSM1, LSM11, LSM4, LUZP1, LY9, LYRM7, LYVE1, MACROD1, MAGEB2, MAGED2, MAGEL2, MAGOHB, MALL, MAMLD1,
MAN1A1, MAN1B1, MAN2B2, MANBA, MANBAL, MANSC1, MANSC4, MAP1LC3B, MAP2K5, MAP3K1, MAP3K9, MAP4K5, MAPK1IP1L, MAPK8IP1, MAPK8IP3, MAPRE2, MAPT, MARCHF8, MASTL, MATR3, MBIP, MBNL3, MBTPS1, MBTPS2, MCAT,
MCF2L-AS1, MCIDAS, MCM3, MCM6, MCMBP, MDH1B, MDM2, MEAF6, MED10, MED23, MED25, MED26, MED4, MED6, MED7, MELTF, MESTIT1, METAP2, METTL4, METTL5, MFAP3, MFHAS1, MFSD6, MICAL3, MIEN1,
MIR1236, MIR1323, MIR1324, MIR1471, MIR18A, MIR197, MIR19B1, MIR22, MIR23B, MIR301A, MIR302F, MIR30D, MIR3122, MIR3150A, MIR3153, MIR3175, MIR3188, MIR320A, MIR330, MIR345, MIR3652, MIR3655, MIR3678, MIR3939, MIR423,
MIR4288, MIR4306, MIR4320, MIR4453, MIR4479, MIR4499, MIR449C, MIR4515, MIR4529, MIR4693, MIR508, MIR520F, MIR548C, MIR548D2, MIR548H4, MIR548Z, MIR592, MIR626, MIR648, MIR769, MIR92A1, MIRLET7C, MIRLET7G, MITD1, MIX23,
MKRN2, MLLT10P1, MLX, MME, MMP10, MMRN1, MNS1, MOB2, MOB3A, MON2, MOSPD1, MOSPD2, MPC2, MPPE1, MPZL3, MRFAP1, MRGPRG, MRM2, MRPL15, MRPL23, MRPL30, MRPL34, MRPL38, MRPL40, MRPL48,
MRPL58, MRPS14, MRPS16, MRPS18C, MRPS25, MRPS33, MRPS9, MRS2, MRTFA, MS4A15, MSL1, MT1DP, MT4, MTFR1, MTIF2, MTR, MTRF1, MTRF1L, MVB12A, MX1, MX2, MYB, MYLK-AS1, MYO19, MYO1A,
MYO9A, MYORG, MYPOP, MYSM1, N4BP2L1, N4BP2L2, NAA20, NAA25, NAA30, NAA38, NABP2, NACA, NAE1, NANP, NAP1L1, NAPEPLD, NAPRT, NARS1, NAT10, NBEA, NBEAL2, NBN, NBR1, NCAPD3, NCAPG2,
NCK1, NCKAP1, NCOA5, NCRUPAR, NDC1, NDC80, NDST2, NDST3, NDUFA2, NDUFAF2, NDUFAF3, NDUFB1, NDUFB5, NDUFB7, NDUFS8, NECAB3, NECAP1, NECAP2, NEDD4, NEDD8, NEDD8-MDP1, NEIL2, NEK10, NEK4, NEK9,
NEMP1, NEMP2, NFKBIZ, NFS1, NGDN, NGLY1, NHLRC2, NHLRC3, NHP2, NIBAN3, NIF3L1, NIFK, NIPA1, NIPAL3, NIPSNAP3A, NIT1, NIT2, NKIRAS1, NKRF, NLE1, NLRP1, NME1-NME2, NMNAT1, NMRAL1, NOAZFP,
NOB1, NOCT, NOD1, NOL7, NOL8, NOM1, NOMO1, NOMO3, NOP10, NOP2, NPL, NPLOC4, NPRL2, NPW, NQO1, NR1D2, NR2C1, NR3C1, NR4A3, NRDC, NRG2, NSL1, NSMCE1, NSMCE2, NSMCE4A,
NSUN6, NTAQ1, NTHL1, NTRK3, NUF2, NUFIP1, NUMB, NUP43, NUP54, NUP62, NUPR1, NXF1, OAS1, ODAD3, OGFOD1, OGFOD2, OGG1, OGN, OGT, OLFML3, OMA1, OMP, ONECUT1, OR5A2, OR9A2,
OS9, OSBPL11, OSCP1, OSM, OSTM1, OTUD4, OTUD6B, OXSM, OXTR, P2RY14, PACC1, PACRGL, PAK1, PAK6, PAN2, PARD6B, PARK7, PAXBP1, PAXBP1-AS1, PBK, PCBP1, PCDHA2, PCDHB10, PCDHB12, PCDHB5,
PCDHB7, PCDHGA11, PCDHGA12, PCDHGA6, PCGEM1, PCGF6, PCID2, PCIF1, PCLAF, PCMT1, PCMTD1, PCNT, PCNX1, PCSK5, PDCD6, PDE4A, PDE4DIP, PDF, PDGFA, PDIA3, PDLIM2, PDZD11, PDZD9, PELI2, PELO,
PEX5L, PFDN2, PFDN4, PGD, PGLYRP4, PGS1, PHC3, PHF14, PHF6, PHF7, PHKB, PHPT1, PHYH, PIGG, PIGT, PIGW, PIH1D2, PIK3IP1, PIK3R3, PIK3R6, PIN1, PINK1, PIP4K2B, PIPOX, PKD2L2,
PKN2, PLCXD2, PLEKHA8, PLS1, PMF1, PMF1-BGLAP, PMPCA, PMS2P3, PNMA5, PNPLA1, PNRC1, PODNL1, POFUT2, POGK, POLD3, POLE2, POLL, POLR1A, POLR1G, POLR2B, POLR2H, POLR2J, POLR2J3, POLR2J4, POLR2M,
POLR3D, POM121, POP5, PORCN, POU2F3, POU5F2, PPA2, PPAN, PPAN-P2RY11, PPAT, PPM1L, PPP1CA, PPP1R12A, PPP1R15A, PPP1R2, PPP2R5A, PPP3CC, PPP4R3B, PPWD1, PRDX4, PRELID1, PREPL, PRKAB1, PRKCI, PRMT2,
PRND, PROCA1, PROX1, PRSS21, PRSS37, PRSS38, PRSS50, PSAP, PSIP1, PSMA4, PSMA5, PSMC1, PSMD7, PSMD8, PSME3, PSTPIP2, PTCD3, PTPN22, PTRH1, PTRH2, PTS, PTTG1, PUF60, PUM1, PURG,
PUS1, PWARSN, PWP1, PXMP2, PXMP4, PXYLP1, PYGM, PYGO2, R3HCC1, RAB10, RAB14, RAB1B, RAB21, RAB24, RAB25, RAB3IP, RABL2B, RACGAP1, RAD1, RAD51D, RAD9A, RAF1, RALA, RALGAPB, RANGAP1,
RAP1GAP2, RARS1, RASGEF1B, RASGRP4, RB1, RBBP4, RBL1, RBM26, RBM43, RBM7, RBMY3AP, RBPJ, RC3H2, RCBTB2, RCC2, RCCD1, RDH16, REL-DT, RERE, RERG, RFC2, RFT1, RFWD3, RFXAP, RGL1,
RGS1, RGS9, RHBDD1, RHBDD3, RHOA, RHOJ, RIDA, RIGI, RINT1, RIOK2, RNASE4, RNASE8, RNASEL, RNF138, RNF166, RNF167, RNF2, RNF20, RNF216, RNF216P1, RNF25, RNF6, RNLS, RNPC3, RPAIN,
RPE, RPF2, RPL13A, RPL13AP5, RPL13AP6, RPL22L1, RPL26, RPL26L1, RPL36, RPL36AL, RPL37A, RPL5, RPL7, RPLP0, RPRD1A, RPRD2, RPS12, RPS14, RPS15A, RPS2, RPS20, RPS25, RPS26, RPS6, RPS6KA5,
RPS8, RPSA, RPTOR, RPUSD2, RRAGD, RRP1, RRP7A, RRP7BP, RSAD2, RSBN1, RSL24D1, RSPH3, RUBCN, RUFY4, RUNX1, RWDD1, RWDD2B, RWDD3, RWDD4, RXFP1, S100PBP, SAC3D1, SACK1D, SARNP, SART1,
SASH3, SBK1, SCAF8, SCAI, SCAMP5, SCARA5, SCARNA2, SCFD2, SCG2, SCN2A, SCN3A, SCO1, SCRIB, SCRN2, SCRN3, SDF2L1, SDHAP3, SDHB, SEC13, SEC31A, SECISBP2L, SEPTIN7P2, SERPINB1, SESN2, SETBP1,
SETD7, SETDB1, SF1, SF3A1, SF3A3, SF3B5, SFTA1P, SGCZ, SGK1, SGO2, SGSM3, SGTB, SH3BGRL3, SINHCAF, SIRT4, SKA3, SKIC8, SLA2, SLC15A2, SLC15A4, SLC16A10, SLC19A1, SLC25A17, SLC25A18, SLC25A36,
SLC25A44, SLC25A48, SLC25A6, SLC26A2, SLC26A6, SLC2A1, SLC30A5, SLC31A1, SLC35A4, SLC35A5, SLC35B1, SLC35B4, SLC37A1, SLC37A3, SLC39A1, SLC39A11, SLC39A8, SLC50A1, SLC5A10, SLC60A2, SLC75A1, SLC7A11, SLC9A4, SLC9A5, SLC9A9,
SLMAP, SLTM, SMARCD2, SMCP, SMPD3, SMTNL2, SNAI3-AS1, SNAP23, SND1, SND1-IT1, SNHG15, SNHG4, SNHG7, SNORA17A, SNORA17B, SNORA24, SNORA25, SNORA41, SNORA78, SNORD100, SNORD104, SNORD107, SNORD111B, SNORD114-5, SNORD116-24,
SNORD34, SNORD36A, SNORD36B, SNORD36C, SNORD46, SNORD49A, SNORD71, SNORD83A, SNORD96B, SNRNP48, SNRPD1, SNRPF, SNU13, SNX13, SNX17, SNX18, SNX20, SOAT2, SOD1, SOX4, SP110, SPACA5, SPATA4, SPATC1, SPC24,
SPCS1, SPDYE3, SPEF2, SPINK2, SPOCK1, SPPL3, SPRED2, SPRY3, SPTB, SQLE, SREK1IP1, SRGAP3, SRP19, SRRM1, SSR2, ST20, ST3GAL6, ST7L, STAP1, STAR, STARD10, STARD3, STARD4, STAT1, STATH,
STEAP1, STEAP1B, STING1, STK16, STK17A, STK36, STK38, STRBP, STRN, STX18-AS1, STX5, STX7, STX8, STYK1, SUCLG1, SUCLG2, SUGT1P1, SULF2, SUMF2, SUMO1P3, SUPT20H, SUPT4H1, SUPT5H, SUZ12, SYNGR1,
SYNGR4, SYNJ1, SYNJ2BP, SYNJ2BP-COX16, SYS1, SYT11, TAAR8, TAB1, TADA1, TAF13, TAF1C, TAF2, TAF5, TAF9B, TALDO1, TARS2, TAS2R3, TBC1D10C, TBC1D13, TBC1D14, TBC1D19, TBC1D2B, TCHP, TCN1, TCTA,
TCTN1, TDG, TDRD12, TDRD3, TDRD7, TEN1, TEN1-CDK3, TESC, TEX22, TFPT, TFRC, TGDS, TGOLN2, THAP7, THEM5, THG1L, THNSL1, THOC2, THOC6, THSD1P1, THUMPD1, THUMPD3, THYN1, TICAM1, TIGD4,
TIMM17A, TIMM21, TIMM8A, TIMP2, TINF2, TIPRL, TJP2, TK1, TLR4, TM2D3, TMBIM6, TMCO1, TMED1, TMED8, TMEM102, TMEM107, TMEM11, TMEM126B, TMEM150A, TMEM160, TMEM161B, TMEM184A, TMEM186, TMEM208, TMEM223,
TMEM272, TMEM38B, TMEM41B, TMEM51, TMEM53, TMEM60, TMEM62, TMEM97, TMF1, TMOD1, TMOD3, TMOD4, TMT1B, TMX1, TNFAIP8, TNFRSF21, TNNI3K, TNNT3, TNPO1, TNPO2, TNS2, TOB2, TOM1, TOMM5, TOMM7,
TOPORS, TOR1AIP2, TOX4, TP53I11, TP53TG5, TPTE2P1, TRAF4, TRAFD1, TRAIP, TRAPPC11, TRAPPC6B, TRIM14, TRIM21, TRIM24, TRIM68, TRIT1, TRMT1, TRMT10C, TRO, TRPC2, TRPC4AP, TRPS1, TRUB2, TSG101, TSLIG3C,
TSTD2, TTC1, TTC21A, TTC22, TTC27, TTC31, TTC5, TTC7A, TTC9C, TTF1, TTK, TTLL11, TTYH2, TUBA4B, TUSC2, TWF1, TWSG1, TXLNB, TXNIP, TYMS, TYW1, U2SURP, UBAP2L, UBE2Z, UBE3A,
UBE3C, UBE3D, UBIAD1, UBL7, UBLCP1, UBN1, UBOX5, UBXN1, UBXN8, UCK2, UFL1, UGDH, UGT1A9, ULK3, UMPS, UNC50, URB2, USE1, USP14, USP18, USP19, USP2, USP20, USP34, USP39,
USP51, UST, UTP23, UTP25, UVRAG, VCF1, VDAC2, VMP1, VPS25, VPS26C, VPS33A, VPS33B, VPS36, VPS37A, VPS37D, VPS4A, VPS72, WARS2, WAS, WASHC5, WBP11, WDR18, WDR36, WDR5B, WDR7,
WDR70, WDR77, WDR81, WDR82, WDR87, WFDC10A, WFDC12, WFIKKN1, WIF1, WRAP73, WRN, WWC3, XPO1, XPOT, XRN2, XXYLT1, YARS2, YKT6, YTHDC2, YTHDF2, ZBED3, ZBTB1, ZBTB11, ZBTB21, ZBTB24,
ZBTB34, ZBTB35, ZBTB4, ZBTB40, ZBTB41, ZBTB45, ZBTB8A, ZC3H14, ZC3H6, ZC3HAV1, ZCCHC17, ZCCHC7, ZDHHC4, ZDHHC5, ZDHHC7, ZDHHC9, ZFAND1, ZFAND5, ZFR, ZIC5, ZKSCAN8, ZMPSTE24, ZMYM6, ZNF10, ZNF138,
ZNF160, ZNF180, ZNF181, ZNF197, ZNF205-AS1, ZNF22, ZNF221, ZNF234, ZNF253, ZNF268, ZNF282, ZNF284, ZNF326, ZNF335, ZNF343, ZNF362, ZNF37A, ZNF391, ZNF397, ZNF428, ZNF430, ZNF431, ZNF44, ZNF441, ZNF442,
ZNF451, ZNF461, ZNF485, ZNF497, ZNF501, ZNF506, ZNF521, ZNF526, ZNF527, ZNF530, ZNF546, ZNF554, ZNF561, ZNF565, ZNF583, ZNF585B, ZNF589, ZNF600, ZNF605, ZNF613, ZNF623, ZNF627, ZNF629, ZNF641, ZNF655,
ZNF671, ZNF691, ZNF696, ZNF7, ZNF701, ZNF707, ZNF74, ZNF746, ZNF761, ZNF77, ZNF772, ZNF774, ZNF776, ZNF777, ZNF785, ZNF789, ZNF805, ZNF814, ZNF83, ZNF844, ZNF846, ZNHIT3, ZNHIT6, ZPR1, ZRANB2,
ZSCAN22, ZSCAN25, ZSCAN31, ZSCAN32, ZXDB
